Organism: Caenorhabditis elegans
Source: WormBase anatomy annotations

Genes expressed here (28):
- acr-5 (Acetylcholine receptor subunit alpha-type acr-5): WBPaper00060815
- cam-1 (Tyrosine-protein kinase receptor cam-1): WBPaper00003851
- ceh-14 (LIM/homeobox protein ceh-14): WBPaper00060123 | enriched, WBPaper00065841
- che-7 (Innexin): WBPaper00034741 | enriched, WBPaper00065841
- dkf-2 (Serine/threonine-protein kinase dkf-2): WBPaper00035080
- dop-5 (G-protein coupled receptors family 1 profile domain-containing protein): WBPaper00050525 | enriched, WBPaper00065841
- eat-4 (Major facilitator superfamily (MFS) profile domain-containing protein;putative vesicular glutamate transporter eat-4): WBPaper00003349; WBPaper00044482; WBPaper00060815 | enriched, WBPaper00065841
- flp-26 (GGAGEPLAFSPDMLSLRF-amide): WBPaper00060815 | enriched, WBPaper00065841
- flp-7 (TPMQRSSMVRF-amide 2): WBPaper00060815 | enriched, WBPaper00065841
- flp-8 (FMRF-Like Peptide): uncertain, WBPaper00024197
- frpr-7 (G-protein coupled receptors family 1 profile domain-containing protein): WBPaper00055565 | enriched, WBPaper00065841
- glr-4 (GLutamate Receptor family (AMPA)): WBPaper00060815
- glr-8 (Ionotropic glutamate receptor L-glutamate and glycine-binding domain-containing protein): WBPaper00060815
- ilys-5 (lysozyme): uncertain, WBPaper00049981
- inx-19 (Innexin-19): WBPaper00029404; WBPaper00041675
- lin-41 (Protein lin-41): WBPaper00061922
- mgl-2 (G-protein coupled receptors family 3 profile domain-containing protein): WBPaper00056619
- ncr-1 (NPC intracellular cholesterol transporter 1 homolog 1): WBPaper00024550
- npr-6 (G-protein coupled receptors family 1 profile domain-containing protein): WBPaper00055565
- pdf-1 (Pigment dispersing factor homolog pdf-1): WBPaper00035124
- sax-7 (Fibronectin type-III domain-containing protein;Neuroglian)
- srab-12 (Serpentine Receptor, class AB (class A-like)): WBPaper00024667 | enriched, WBPaper00065841
- srb-16 (Serpentine receptor class beta-16): WBPaper00051449 | uncertain, WBPaper00053510
- sri-1 (Serpentine Receptor, class H): WBPaper00053510
- sri-18 (Serpentine Receptor, class T): WBPaper00053510
- unc-86 (Transcription factor unc-86): WBPaper00001357; WBPaper00060123; WBPaper00060815 | enriched, WBPaper00065841
- unc-9 (Innexin;Innexin unc-9): WBPaper00034741
- vab-7 (Homeobox protein vab-7): WBPaper00060123 | enriched, WBPaper00065841

Genes expressed here: WBPaper00060123 (17):
- ceh-48 (One cut domain family member)
- ceh-74 (Homeobox domain-containing protein)
- ceh-41 (Homeobox domain-containing protein)
- ceh-30 (Homeobox protein ceh-30)
- ceh-39 (Homeobox protein ceh-39)
- ceh-18 (Homeobox protein ceh-18;POU domain protein)
- ceh-44 (Homeobox protein cut-like ceh-44)
- unc-62 (Homeobox protein unc-62)
- ceh-82 (Homeobox domain-containing protein)
- ceh-21 (Homeobox protein ceh-21)
- zag-1 (Zinc finger E-box-binding homeobox protein zag-1)
- ceh-89 (Homeodomain-only protein)
- ceh-20 (Homeobox protein ceh-20)
- ceh-58 (Homeobox domain-containing protein)
- ceh-88 (Homeobox domain-containing protein)
- ceh-100 (Homeobox domain-containing protein)
- ceh-38 (Homeobox protein ceh-38;One cut domain family member)

Genes expressed here: enriched, WBPaper00065841 (190):
acc-3, acr-11, acy-2, aex-2, AH9.4, arcp-1, B0563.6, C01C4.3, C01G5.25, C05D9.7, C09E7.10, C12D5.4, C14A11.5, C29F7.1, C30A5.4, C35D10.12, C37C3.11, C44B12.6, C48B4.3, C49C3.20, C49C3.3, C49C8.1, C49C8.8, C54C6.7, C54G4.5,
cah-2, cal-8, catp-7, clec-181, clec-92, cpna-4, ctbp-1, cysl-1, daf-37, dhs-16, dmsr-3, dmsr-4, dyc-1, E03H12.9, F18A11.5, F20A1.2, F21A3.2, F21A3.4, F22F4.4, F26F2.4, F31B12.3, F35H12.6, F40A3.4, F40F8.5, F42A9.9,
F45B8.12, F45E1.5, F45H10.5, F49E10.2, F53A2.1, F53G2.1, F54F11.1, F55G7.1, F57C9.6, F59B8.1, fat-1, fbxb-72, fdr-1, flp-16, flp-2, flp-25, frpr-21, frpr-3, frpr-5, frpr-6, glb-24, glb-29, glb-6, gmap-2, gpa-14,
H03E18.2, H35N09.1, hst-3.1, igcm-2, inx-1, K02E10.7, K06H7.1, K06H7.8, lgc-23, lgc-30, lgc-31, lgc-57, lge-1, lin-31, M03B6.1, M03B6.5, M03F8.6, M04B2.7, mbr-1, mod-1, msa-1, nhr-285, nlp-10, nlp-101, nlp-13,
nlp-53, nlp-59, nlp-60, nlp-61, nlp-66, nlp-8, nlp-82, nlp-99, npr-18, npr-3, npr-31, npr-4, npr-42, npr-43, npr-7, nssp-14, nssp-15, nssp-29, nssp-42, nssp-45, nssp-54, nssp-73, nssp-75, nssp-77, nssp-79,
nssp-82, nssp-89, nssp-91, pdf-2, plx-1, prhg-1, ptrg-1, R07A4.2, R12B2.8, R13H4.5, rbf-1, rga-6, rnp-9, scd-2, scl-25, slo-2, snet-1, snt-2, snt-6, snt-7, srd-53, sre-4, sre-7, srh-252, sri-2,
sri-3, sri-48, sri-56, srsx-16, srx-72, srx-86, ssq-2, sta-1, sto-5, str-162, str-166, sul-3, T04C9.7, T09F5.13, T11F9.21, T19C9.8, T24F1.4, T28F3.8, tbc-8, tsp-7, ttr-44, vab-3, W04C9.5, W05G11.8, Y106G6H.16,
Y113G7B.11, Y37E11AL.1, Y37E11AL.9, Y39A1A.2, Y51H7BR.8, Y62H9A.14, Y97E10AL.1, ZC266.1, ZC404.15, ZC581.9, zig-5, ZK1307.7, ZK686.5, ZK721.3, ZK721.4

Structure: ADAL
Ring interneuron
Identifier: WBbt:0004013
Parent terms: is a head neuron; is a ADA; is a embryonic cell
